GO Biological Process GeneRIF
Organism: Danio rerio
Source: FishEnrichr
Each entry lists genes linked to the term through PubMed papers that mention both.

cortical cytoskeleton organization (GO:0030865): ptbp1a, myo1b, sptan1, myo1ea, myo1cb
cranial ganglion development (GO:0061550): cad, fgf3, fgf10a, chd7, kcnn1b
cranial nerve development (GO:0021545): gsc, sox11a, sox11b, six3a, rest, fgf4
cytoplasmic microtubule organization (GO:0031122): septin7b, racgap1, pard3ab, sass6, rab11a
cytoskeleton organization (GO:0007010): septin7b, lurap1, dvl2, myo1b, myo1cb, myo18aa
defense response to Gram-negative bacterium (GO:0050829): cxcl8a, cxcl8b.3, ripk2, rac2, nod2
defense response to bacterium (GO:0042742): cxcl8a, cxcl8b.3, ripk2, rac2, nod2
definitive hemopoiesis (GO:0060216): cxcl8a, gfi1b, vdra, spi1b, vegfc, smyd5, kdm6bb, cyp27b1
dendrite morphogenesis (GO:0048813): 192346, smn1, ldb1b, kidins220b, daam1a
dermal bone morphogenesis (GO:0061972): rpz, gpc4, shha, mef2ca, prdm1a
developmental pigmentation (GO:0048066): sox10, tfap2a, 192346, mitfa, aqp3a, kctd15b, sox5
diacylglycerol catabolic process (GO:0046340): xbp1, vegfaa, hspa5, cds2, cdipt, plce1
diacylglycerol metabolic process (GO:0046339): xbp1, vegfaa, hspa5, cds2, cdipt, plce1
diencephalon development (GO:0021536): myt1lb, pth4, 192346, lef1, gper1, bsx, greb1
digestive tract development (GO:0048565): wnt4, mecp2, foxi1, myd88, tnfa
directional locomotion (GO:0033058): lurap1, efnb1, tbx16, dvl2, msgn1, sb:eu779
distal tubule morphogenesis (GO:0072156): mir34b, wnt8a, notch1a, slc20a1b, irx3b, epcam, mecom, wwtr1
dorsal fin development (GO:0033337): scinla, wls, zgc:113210, wnt9b, and1
double-strand break repair (GO:0006302): tp53, polm, dntt, lig3, atr
double-strand break repair via nonhomologous end joining (GO:0006303): tp53, tardbp, fus, eepd1, lig3, tox
ear development (GO:0043583): dre-mir-183, itga8, sox3, pcdh15a, sox2, fgf4
ear morphogenesis (GO:0042471): dre-mir-183, itga8, emx2, pcdh15a, sox3, sox2
early endosome to late endosome transport (GO:0045022): vps18, mapk8ip3, fgf8a, mapk8b, synj1
ectodermal placode development (GO:0071696): tfap2a, fgf8a, fgf10a, tfap2c, hnf1ba, edar, eda, fgf3
egg activation (GO:0007343): npr2, gpx4b, mapk1, mapk3, gper1
electron transport chain (GO:0022900): arl13b, dync1h1, ntf3, nr1h3, kif5aa, ndufaf7, rab6a
embryonic cleavage (GO:0040016): folr, bmp2b, dnd1, myo1b, vrtn, myo1cb
embryonic eye morphogenesis (GO:0048048): dre-mir-9-1, fbl, gdf6a, zic2a, vegfaa
embryonic heart tube development (GO:0035050): s1pr2, tbx5a, gna13b, aqp8a.1, fosl2
embryonic heart tube formation (GO:0003144): s1pr2, tbx5a, ptpn11a, gna13b, aqp8a.1, fosl2, tmsb4x
embryonic heart tube morphogenesis (GO:0003143): dre-mir-26a-1, s1pr2, tbx5a, tal1, ptpn11a, gna13b, aqp8a.1, tmsb4x
embryonic hemopoiesis (GO:0035162): spi1b, jak2a, fli1, lef1, sox4a, ism1, kdm6bb, gpr132b
embryonic limb morphogenesis (GO:0030326): cyp26b1, rnf2, fgf24, and1, tbx5a
embryonic skeletal joint morphogenesis (GO:0060272): itga8, ednraa, tfap2a, gja1b, fras1, furinb, hand2, edn1
embryonic skeletal system development (GO:0048706): gpc4, en1a, cyp26b1, smyd5, smad4a
embryonic skeletal system morphogenesis (GO:0048704): gpc4, smo, en1a, cyp26b1, smyd5, smad4a, casr
endocardial cell development (GO:0060958): serpine1, s1pr2, acvrl1, nr2f1a, vegfaa, notch1a, gna13b
endocardium development (GO:0003157): serpine1, s1pr2, acvrl1, efnb2a, gna13b, id4, nrg1, notch1a
endocardium morphogenesis (GO:0003160): s1pr2, tal1, gna13b, pkd2, hs3st1l1, trpv4, klf2a
endodermal cell fate determination (GO:0007493): sox32, kat6a, pou5f3, pax6a, notch1a, mnx1, vgll2a, vox
